# cerebral degeneration

Organism: Rattus norvegicus
Source: Alliance of Genome Resources disease annotations
Evidence codes: IEP expression pattern

A brain disease that is characterized by loss of structure or function of neurons, including death of neurons and loss of brain tissue.

Associated genes (2):
- Il10ra (interleukin 10 receptor subunit alpha): marker, IEP PMID:19287312
- Il10 (interleukin 10): marker, IEP PMID:19287312

Further genes annotated to more specific terms (168):
Aars1, Aars2, Abcd1, Abcd2, Abcd3, Acbd5, Acer3, Acox1, Acsbg1, Acsbg2, Acsbg3, Add1, Aimp1, Aimp2, Ak7, Ak8, Ak9, Ap1s2, Aqp1, Aqp4, Aspa, Atp11a, Bcan, Bok, Borcs7,
C1h19orf12, Ccdc22, Ccdc39, Ccdc85c, Ccdc88c, Celsr2, Cfap43, Clcn2, Cldn11, Cnp, Coasy, Crat, Crb2, Csf1r, Cst3, Cwh43, Dars2, Dcakd, Degs1, Degs1l1, Degs1l2, Dpcd, Dpysl5, E2f5, Eif2b1,
Eif2b2, Eif2b3, Eif2b4, Eif2b5, Eif2s1, Eif2s2, Eif2s3, Eif2s3y, Elovl1, Elovl7, Eprs1, Fbp2, Folr1, Fth1, Fth1-ps5, Ftl1, Ftl1-ps14, Ftl1l1, Ftl1l2, Ftl1l5, Ftl1l6, Ftl1l7, Gfap, Gjc2, Gprc5b,
Hdac6, Hepacam, Hikeshi, Hmgb1, Hspd1, Hspd1l1, Htra1, Hycc1, Hycc2, Hydin, Hyls1, Itgb1, Kif27, Kif7, L1cam, Lamb1, Lmnb1, LOC100360087, LOC100362384, LOC102549852, Lsm7, Mal, Mboat7, Mlc1, Mmp10,
Mmp2, Mmp9, Mpdz, Myo9a, Naga, Ndufab1, Nkx6-2, Nme5, Nme7, Notch3, Nphp3, Ntf3, P4hb, Pank1, Pank2, Pank3, Pank4, Pex5, Pla2g6, Plp1, Polg, Polr1a, Polr1c, Polr1d, Polr3a,
Polr3b, Polr3k, Pomk, Ppara, Ppcdc, Pycr2, Rars1, Reps1, Rnaset2, Rnaset2-ps1, Rnf220, Sdha, Sec24d, Slc35b2, Smarcc1, Snca, Sncb, Sncg, Sod2, Sox3, Stk36, Tango2, Timp1, Tmem106b, Tmem163,
Tmem63a, Tmem67, Trim71, Trip12, Tubb4a, Ufm1, Ulk4, Vps11, Vps35l, Washc5, Wdr45, Wdr81, Wipi1, Wipi2, Zfp423, Zic1, Zic3, Zic4

Identifier: DOID:1443
Synonyms: brain degeneration
Parent terms: is a brain disease
Child terms with annotated genes: Alpers-Huttenlocher syndrome (2); leukodystrophy (81); hydrocephalus (54); neuroaxonal dystrophy (35)
